Set: s100a6
Organism: Homo sapiens
Source: Harmonizome dataset GeneRIF Biological Term Annotations
Set type: biological term
Association: gene-biological term associations from literature-supported statements describing functions of genes
Measurement: association by literature curation
S100 calcium binding protein A6. The protein encoded by this gene is a member of the S100 family of proteins containing 2 EF-hand calcium-binding motifs. S100 proteins are localized in the cytoplasm and/or nucleus of a wide range of cells, and involved in the regulation of a number of cellular processes such as cell cycle progression and differentiation. S100 genes include at least 13 members which are located as a cluster on chromosome 1q21. This protein may function in stimulation of Ca2+-dependent insulin release, stimulation of prolactin secretion, and exocytosis. Chromosomal rearrangements and altered expression of this gene have been implicated in melanoma. [provided by RefSeq, Jul 2008] (NCBI Entrez Gene Database, 6277)

Genes (23):
CASP3 MAPK1 MDM2 TOMM70 S100P LMNA S100A10 TNF NFKB1 USF1 SUGT1 CTSD S100A2 S100B MMP9 ANXA2 SP1 S100A4 EP300 S100A1 S100A6 CTNNB1 TP53
